Organism: Mus musculus
Source: singleCellBase
Tissue: Brain

Markers, PMID 33053343 (5):
Tal1, Vsx2, Gad1, Foxp1, Nkx6-1

Cell type: Gabaergic and glutamatergic, Brain
Papers: Molecular Fingerprint and Developmental Regulation of the Tegmental GABAergic and Glutamatergic Neurons Derived from the Anterior Hindbrain
